# transcription antitermination factor activity, DNA binding

Organism: Escherichia coli K-12
Source: Gene Ontology annotations
Aspect: molecular function
Evidence codes: IBA biological aspect of ancestor; IDA direct assay; IEA electronic annotation; IMP mutant phenotype

Binds to DNA, typically within region of the promoter and transcribed region, to promote readthrough of a transcription termination site and thus extending the length of the RNA transcript produced. Examples of antitermination factors which bind DNA include the lambda Q protein.

Genes annotated directly (3):
- nusG (transcription termination/antitermination factor NusG): enables, IBA
- pepA (aminopeptidase A/I): enables, IMP PMID:7616564
- rfaH (transcription antiterminator RfaH): enables, IDA PMID:12007406; IBA; IEA

Complexes and other annotated entities (1):
- lambdaN-dependent processive transcription antitermination complex: enables, IDA PMID:28452979

Identifier: GO:0001073
Synonyms: DNA binding transcription antitermination factor activity
Parent terms: is a transcription regulator activity
